# PAQR5

Organism: Homo sapiens
Source: miEAA, miRTarBase mature

microRNAs (67):
hsa-let-7a-5p hsa-miR-1253 hsa-miR-1273h-5p hsa-miR-143-5p hsa-miR-1827 hsa-miR-183-3p hsa-miR-1910-3p hsa-miR-199a-3p hsa-miR-199b-3p hsa-miR-208a-3p hsa-miR-208b-3p hsa-miR-20a-5p hsa-miR-28-5p hsa-miR-30b-3p hsa-miR-30c-1-3p hsa-miR-30c-2-3p hsa-miR-3122 hsa-miR-3129-5p hsa-miR-3139 hsa-miR-3166 hsa-miR-3174 hsa-miR-34b-3p hsa-miR-3614-5p hsa-miR-3658 hsa-miR-3689a-3p
hsa-miR-3689b-3p hsa-miR-3689c hsa-miR-383-3p hsa-miR-3913-5p hsa-miR-4271 hsa-miR-4293 hsa-miR-4300 hsa-miR-4432 hsa-miR-4452 hsa-miR-450a-1-3p hsa-miR-4649-3p hsa-miR-4725-3p hsa-miR-4773 hsa-miR-499a-5p hsa-miR-5197-3p hsa-miR-519a-3p hsa-miR-519b-3p hsa-miR-519c-3p hsa-miR-544b hsa-miR-5591-5p hsa-miR-6073 hsa-miR-6077 hsa-miR-6090 hsa-miR-6500-3p hsa-miR-6511a-5p
hsa-miR-6513-3p hsa-miR-6513-5p hsa-miR-6726-5p hsa-miR-6770-5p hsa-miR-6779-5p hsa-miR-6780a-5p hsa-miR-6780b-5p hsa-miR-6783-5p hsa-miR-6788-5p hsa-miR-6827-5p hsa-miR-708-5p hsa-miR-7856-5p hsa-miR-7977 hsa-miR-8087 hsa-miR-887-5p hsa-miR-920 hsa-miR-921
